Phenotype: resistance to JM216
Species: Schizosaccharomyces pombe
Database: PomBase single-locus phenotype annotations
Description: An increased chemical resistance phenotype observed in the vegetative growth phase of the life cycle in which cells grow in the presence of a higher concentration of JM216 (also called satraplatin) than normal.
Identifier: FYPO:0004403
Synonyms: resistance to JM216 during vegetative growth; resistance to satraplatin; resistant to JM216
Parent terms: is a increased resistance to chemical during vegetative growth

Genes whose perturbation gives this phenotype (1):
- rad16 (DNA repair endonuclease XPF): rad20-M25 (nucleotide_mutation, Not assayed or wild type, cell growth assay) PMID:9658208
